# response to carbon dioxide

Organism: Mus musculus
Source: Gene Ontology annotations
Aspect: biological process
Evidence codes: IEA electronic annotation; ISO sequence orthology

Any process that results in a change in state or activity of a cell or an organism (in terms of movement, secretion, enzyme production, gene expression, etc.) as a result of a carbon dioxide (CO2) stimulus.

Genes annotated directly (3):
- F7 (coagulation factor VII): involved in, IEA
- Kcnj16 (potassium inwardly-rectifying channel, subfamily J, member 16): involved in, ISO
- Slc4a1 (solute carrier family 4 (anion exchanger), member 1): involved in, ISO

Further genes annotated to more specific terms (2):
- Trpa1 (transient receptor potential cation channel, subfamily A, member 1)
- Adcy10 (adenylate cyclase 10)

Identifier: GO:0010037
Parent terms: is a response to oxygen-containing compound
Child terms with annotated genes: cellular response to carbon dioxide (2)
